# beta-catenin destruction complex disassembly

Organism: Homo sapiens
Source: miEAA, miRPathDB GO Biological process mature

microRNAs (11):
- hsa-miR-148a-3p
- hsa-miR-199a-5p
- hsa-miR-203a-3p
- hsa-miR-22-3p
- hsa-miR-26a-5p
- hsa-miR-29b-3p
- hsa-miR-29c-3p
- hsa-miR-34a-3p
- hsa-miR-34c-3p
- hsa-miR-410-3p
- hsa-miR-744-5p
